microRNA set: Fbxo18
Species: Mus musculus
Database: miEAA, miRTarBase mature

microRNAs (2):
mmu-miR-541-5p, mmu-miR-324-3p
